Organism: Homo sapiens
Source: DSigDB
Evidence: kinase inhibitor profiling, Roche panel

Targets (3):
- AURKB (aurora kinase B): Ki 5.01187 nM
- GSK3B (glycogen synthase kinase 3 beta): Ki 3.16228 nM
- HIPK2 (homeodomain interacting protein kinase 2): Ki 6.30957 nM

Compound: 4-anilinopyrimidine 8i
